MAU2
Homo sapiens, miEAA, NPInter mature

microRNAs (10):
hsa-miR-100-5p, hsa-miR-18a-3p, hsa-miR-18b-5p, hsa-miR-296-3p, hsa-miR-324-3p, hsa-miR-326, hsa-miR-329-3p, hsa-miR-362-5p, hsa-miR-4735-5p, hsa-miR-615-3p
